Set: PMC6026491-41540 2018 61 MOESM1 ESM.xlsx-SI04 CHIPSEQ TFT-TF SYMBOL TBXT
Species: Homo sapiens
Database: Enrichr library Rummagene transcription factors
Study: PMC6026491
Set type: gene sets mined from supplementary tables of open-access papers
Resource: https://rummagene.com/

Genes (48):
- AR (androgen receptor)
- CEBPB (CCAAT enhancer binding protein beta)
- DDIT3 (DNA damage inducible transcript 3)
- E2F1 (E2F transcription factor 1)
- EGR1 (early growth response 1)
- ESRRA (estrogen related receptor alpha)
- FOXA1 (forkhead box A1)
- FOXC1 (forkhead box C1)
- FOXD3 (forkhead box D3)
- FOXF2 (forkhead box F2)
- FOXJ1 (forkhead box J1)
- FOXO1 (forkhead box O1)
- FOXO3 (forkhead box O3)
- FOXO4 (forkhead box O4)
- FOXQ1 (forkhead box Q1)
- GABPA (GA binding protein transcription factor subunit alpha)
- GTF3A (general transcription factor IIIA)
- HIF1A (hypoxia inducible factor 1 subunit alpha)
- HNF1A (HNF1 homeobox A)
- HNF4A (hepatocyte nuclear factor 4 alpha)
- IRF1 (interferon regulatory factor 1)
- JUN (Jun proto-oncogene, AP-1 transcription factor subunit)
- LEF1 (lymphoid enhancer binding factor 1)
- MAZ (MYC associated zinc finger protein)
- MEF2A (myocyte enhancer factor 2A)
- MYOG (myogenin)
- NR1H4 (nuclear receptor subfamily 1 group H member 4)
- PITX2 (paired like homeodomain 2)
- POU2F1 (POU class 2 homeobox 1)
- POU3F1 (POU class 3 homeobox 1)
- POU6F1 (POU class 6 homeobox 1)
- REPIN1 (replication initiator 1)
- RFX1 (regulatory factor X1)
- SOX5 (SRY-box transcription factor 5)
- SOX9 (SRY-box transcription factor 9)
- SPI1 (Spi-1 proto-oncogene)
- SREBF1 (sterol regulatory element binding transcription factor 1)
- SRY (sex determining region Y)
- STAT1 (signal transducer and activator of transcription 1)
- STAT4 (signal transducer and activator of transcription 4)
- STAT6 (signal transducer and activator of transcription 6)
- TEF (TEF transcription factor, PAR bZIP family member)
- TFAP2A (transcription factor AP-2 alpha)
- TGIF1 (TGFB induced factor homeobox 1)
- VSX1 (visual system homeobox 1)
- ZEB1 (zinc finger E-box binding homeobox 1)
- ZIC1 (Zic family zinc finger 1)
- ZIC3 (Zic family zinc finger 3)
